Transcription factor: ZNF500 (zinc finger protein 500)
Species: Homo sapiens
Database: ChEA3 tissue library, adipose
Content: genes co-expressed with the factor in samples of this tissue

Co-expressed genes (300):
EIF1AD, H2AC20, NOX5, CRELD2, CCL16, H4C8, LGR6, SLC26A1, H2BC4, CCDC142, EML2, YEATS2, URB1, ZNF526, SPC24, GCN1, WDR55, H4C1, RP4-597J3.1, NF2, H2BC12L, H2AC21, APELA, AARS2, H2AC15,
ZBTB3, SFXN5, USP22, TOR1AIP2, POLR1A, AP5S1, CLEC16A, H2AC4, GTF3C1, CTD-2547E10.3, RP11-5N19.3, H2BC11, H2BC5, PTCD1, PPP1R37, FOXK1, ZNF8-ERVK3-1, KCNV2, TXLNA, SLC35F6, SBF1, DHX8, GGTLC1, CBX6, EFCAB12,
TUBGCP2, CDAN1, GOLGA3, UBE3D, RPL7AP65, IRGQ, H2AC18, PCDHGB8P, NEK10, AC124312.1, RNF216, SF3B3, H4C11, H2AC6, ZNF772, RANBP17, RIMBP3C, PRMT7, KIAA0586, DHX30, FARP2, USP35, TIGD5, RIMBP3, VPS18,
PLEC, DYNC2H1, H2AC19, DNM1P47, H1-4, LIPT1P1, RP11-176H8.1, S1PR2, POFUT3, AHNAK2, ZNF124, RAB37, RSPH9, SCAP, ZNF324B, CTD-2007H13.1, METTL22, INTS1, KDM4B, ABCB9, ZNF516, ANKS3, TAS1R3, MRPS30, BNC2,
RP11-384B12.3, TFAP4, RP11-424M22.1, TMPPE, LSM1P1, PDE12, PCDHGA8, ZFYVE26, KLHL11, H2BC17, OSBPL10, TBC1D16, CABIN1, HMGB1P7, LRRC41, AP3D1, PLEKHM1, H1-2, H4C3, PLA2G10, APOBEC4, TPGS1, TRIO, CYP20A1, SLC34A3,
SRD5A1, PRKDC, PHRF1, ZSCAN22, NMNAT1, NBAS, RP11-756P10.1, TCAF1P1, ELOA2, CTBP2P8, CFL1P3, FOCAD, GLRX5, TMEM232, PIAS4, SLC38A9, H2AC12, GNB1L, XPNPEP3, DNAH14, NCR3LG1, MAP1A, CAPN15, CCDC78, FBXO46,
SNED1, CPT1C, DSEL, WFIKKN1, UBE2CP1, MDN1, TTLL12, H2BC3, COX5BP3, PDCD11, RNF40, MAPK12, GATD1, SLC35G6, EME2, TRIM11, MTOR, TBCCD1, TMEM78, NELFA, UTP20, HIC2, GBF1, EHMT1, ST3GAL2,
ORAI2, ZSCAN5A, ZNF496, RRP8, CTDP1, MYO19, RP11-333E13.4, POMK, POLR3A, GALK2, HGF, CAPN10, SLC60A2, RDH13, DPH1, PPEF2, URGCP, TUBB8P1, AL109923.1, HEATR6, BORCS5, KDM1A, PSMD10P1, ZNF623, DNAJC16,
SLC27A1, CACTIN, TONSL, ARSG, PLCG2, ELOA3P, PEX26, LMF1, PGPEP1, KCTD19, ASCC3, RIMKLBP2, TMEM33, AP2A1, HLCS, SNX29P1, NOTCH2, H4C2, ZNF543, DPF2, RLIM, SLC6A15, NBPF2P, ERCC6L2, STK11,
HPS6, ANAPC1, ADGRD2, NIM1K, WDR12, ZNF574, TFPI, NUP155, SULT1C2, ASAP3, RP11-136F16.2, ZDHHC24, RUVBL2, EXOSC6, APBA3, ACOXL, AP1M1, PPP1R10, MORN1, CUL7, ACTL10, ZBED6, CC2D1B, ZSCAN23, GAK,
FEM1A, MEIOC, DNAI4, KLHL26, H3C11, TCF20, RALGAPA1P1, ALG12, RP3-355L5.3, FBXL18, DPYSL2, PCDHGA11, TP53RK, SAMD4B, PI4KA, HERC2, PCDHGA6, RTL10, IFT140, RP11-598P20.3, HSD17B7, FAT1, MEGF11, TTI1, TSEN2,
ZNF282, ZNF233, KCNJ14, CLTCL1, HS1BP3, DCHS2, B3GALNT2, ZNF746, BIRC6, CIAO3, OPA3, OTULIN, GLIS3, RP11-235E17.2, CPLANE1, DCAF13P3, MOCS3, CEP170B, WDR81, FBXO22, LAMA1, ARHGEF18, CIMAP1A, MEX3D, PKD1P1
